Organism: Sus scrofa
Source: Gene Ontology annotations
Aspect: molecular function
Evidence codes: IBA biological aspect of ancestor; IEA electronic annotation

Genes annotated directly: enables, IEA; IBA (6):
DUSP10, DUSP16, DUSP6, DUSP8, DUSP9, POC1A

Genes annotated directly: enables, IEA (7):
- DUSP1 (dual specificity phosphatase 1)
- DUSP14 (dual specificity phosphatase 14)
- DUSP18 (dual specificity phosphatase 18)
- DUSP2 (dual specificity phosphatase 2)
- DUSP4 (dual specificity phosphatase 4)
- DUSP5 (dual specificity phosphatase 5)
- F1RWZ8

GO term: MAP kinase tyrosine/serine/threonine phosphatase activity
Catalysis of the reaction: MAP kinase serine/threonine/tyrosine phosphate + H2O = MAP kinase serine/threonine/tyrosine + phosphate.
Identifier: GO:0017017
Synonyms: dual-specificity MAP kinase phosphatase activity
Parent terms: is a protein tyrosine/serine/threonine phosphatase activity; is a MAP kinase phosphatase activity
